Organism: Homo sapiens
Source: Harmonizome dataset DisGeNET Gene-Disease Associations
Set type: disease
Association: gene-disease associations curated from genetic association studies
Measurement: genetic association by data aggregation from genome-wide association and other genetic association studies

Genes (12):
BSCL2, FBXO38, GJB1, HSPB1, HSPB2, HSPB3, HSPB8, REEP1, SETX, SMN1, SMN2, TRPV4

Set: Hereditary Motor Neuronopathy
Link: https://www.disgenet.org/browser/0/1/0/C3661519
